Disease: autosomal recessive juvenile Parkinson disease 2
Species: Homo sapiens
Database: GenCC gene-disease validity submissions
Identifier: MONDO:0010820

Genes (1):
- PRKN (parkin RBR E3 ubiquitin protein ligase): strong (autosomal recessive, Genomics England PanelApp); definitive (autosomal recessive, Laboratory for Molecular Medicine)
